Relations of Homo sapiens LPXN in MSigDB transcription factor motif sets, through Pathway Commons

LPXN has its expression controlled by ETS1; ETV4; GABPA; GABPB2; MAX; MSX1; MYC; RUNX2; STAT5A; STAT6.